Organism: Macaca mulatta
Source: Gene Ontology annotations
Aspect: molecular function
Evidence codes: IBA biological aspect of ancestor; IEA electronic annotation; ISS sequence or structural similarity

Genes annotated directly (4):
- ALOX5AP (arachidonate 5-lipoxygenase activating protein): enables, IBA
- GSTP1: enables, IEA; IBA; ISS
- LTC4S (leukotriene C4 synthase): enables, IBA
- MGST3: enables, IBA

Genes annotated directly: enables, IEA (6):
GSTM2, GSTA2, GSTM1, GSTM5, PTGES, LOC709417

Genes annotated directly: enables, IEA; IBA (11):
- GSTM4
- LANCL1
- GSTZ1
- GSTT1
- MGST2
- GSTO2
- GSTK1
- GSTA3
- GSTT2B
- GSTM3
- GSTO1

Genes annotated directly: enables, IBA; IEA (7):
F6UJ19, GSTA4, GSTT4, HPGDS, LOC699679, LOC706634, MGST1

GO term: glutathione transferase activity
Catalysis of the reaction: RX + glutathione = an S-substituted glutathione + a halide anion + H+.
Identifier: GO:0004364
Synonyms: glutathione conjugation reaction
Parent terms: is a transferase activity, transferring alkyl or aryl (other than methyl) groups
